microRNA set: AAUAUGG
Species: Homo sapiens
Database: miEAA, miRBase Seed family mature

microRNAs (1):
hsa-miR-5583-3p
